MSK2
Homo sapiens, Harmonizome dataset Kinase Library Serine Threonine Kinome Atlas

ribosomal protein S6 kinase, 90kDa, polypeptide 4. This gene encodes a member of the RSK (ribosomal S6 kinase) family of serine/threonine kinases. This kinase contains 2 non-identical kinase catalytic domains and phosphorylates various substrates, including CREB1 and c-fos. Alternate transcriptional splice variants of this gene have been observed but have not been thoroughly characterized. [provided by RefSeq, Jul 2008] (NCBI Entrez Gene Database, 8986)

Set type: kinase
Association: substrate-kinase associations from high-thorughput phosphoproteomics data
Measurement: protein phosphorylation by PSPA

Genes (100):
- EHBP1L1 (EH domain binding protein 1 like 1)
- CACNA1C (calcium voltage-gated channel subunit alpha1 C)
- NCOR1 (nuclear receptor corepressor 1)
- LMO7 (LIM domain 7)
- DUSP11 (dual specificity phosphatase 11)
- IER2 (immediate early response 2)
- HUWE1 (HECT, UBA and WWE domain containing E3 ubiquitin protein ligase 1)
- MIIP (migration and invasion inhibitory protein)
- CD163L1 (CD163 molecule like 1)
- PLIN5 (perilipin 5)
- SIK2 (salt inducible kinase 2)
- HECTD1 (HECT domain E3 ubiquitin protein ligase 1)
- MED14 (mediator complex subunit 14)
- ORAI1 (ORAI calcium release-activated calcium modulator 1)
- RPL34 (ribosomal protein L34)
- ATF7 (activating transcription factor 7)
- TRA2A (transformer 2 alpha homolog)
- IRS1 (insulin receptor substrate 1)
- PDE3B (phosphodiesterase 3B)
- RET (ret proto-oncogene)
- SCAF1 (SR-related CTD associated factor 1)
- PLXNB1 (plexin B1)
- ARHGAP11A (Rho GTPase activating protein 11A)
- WNK1 (WNK lysine deficient protein kinase 1)
- CTR9 (CTR9 component of Paf1/RNA polymerase II complex)
- AKAP12 (A-kinase anchoring protein 12)
- ALKBH5 (alkB homolog 5, RNA demethylase)
- RECQL4 (RecQ like helicase 4)
- HIVEP1 (HIVEP zinc finger 1)
- ZNF687 (zinc finger protein 687)
- LTF (lactotransferrin)
- TAF15 (TATA-box binding protein associated factor 15)
- RASD2 (RASD family member 2)
- ZNF609 (zinc finger protein 609)
- TBC1D30 (TBC1 domain family member 30)
- CWC22 (CWC22 spliceosome associated protein)
- SASH1 (SAM and SH3 domain containing 1)
- CCDC120 (coiled-coil domain containing 120)
- PLPP7 (phospholipid phosphatase 7 (inactive))
- MVD (mevalonate diphosphate decarboxylase)
- SOX9 (SRY-box transcription factor 9)
- GOLGA3 (golgin A3)
- LURAP1 (leucine rich adaptor protein 1)
- SRSF2 (serine and arginine rich splicing factor 2)
- PCLO (piccolo presynaptic cytomatrix protein)
- NEO1 (neogenin 1)
- PITPNM1 (phosphatidylinositol transfer protein membrane associated 1)
- DEPDC5 (DEP domain containing 5, GATOR1 subcomplex subunit)
- PLEKHA5 (pleckstrin homology domain containing A5)
- SLC8B1 (solute carrier family 8 member B1)
- SBSPON (somatomedin B and thrombospondin type 1 domain containing)
- KCNN2 (potassium calcium-activated channel subfamily N member 2)
- LYL1 (LYL1 basic helix-loop-helix family member)
- LIMCH1 (LIM and calponin homology domains 1)
- ANKRD33B (ankyrin repeat domain 33B)
- MIDEAS (mitotic deacetylase associated SANT domain protein)
- POLR3C (RNA polymerase III subunit C)
- DVL2 (dishevelled segment polarity protein 2)
- SALL3 (spalt like transcription factor 3)
- AQP2 (aquaporin 2)
- HSD17B11 (hydroxysteroid 17-beta dehydrogenase 11)
- DSP (desmoplakin)
- FBXO41 (F-box protein 41)
- INF2 (inverted formin 2)
- GPATCH2 (G-patch domain containing 2)
- FKBP15 (FKBP prolyl isomerase family member 15)
- GAS2L1 (growth arrest specific 2 like 1)
- RIPK1 (receptor interacting serine/threonine kinase 1)
- CEP128 (centrosomal protein 128)
- TMEM94 (transmembrane protein 94)
- USP6NL (USP6 N-terminal like)
- PLCL1 (phospholipase C like 1 (inactive))
- CDCA2 (cell division cycle associated 2)
- ZNF337 (zinc finger protein 337)
- RARG (retinoic acid receptor gamma)
- VANGL1 (VANGL planar cell polarity protein 1)
- PPIP5K2 (diphosphoinositol pentakisphosphate kinase 2)
- ZFC3H1 (zinc finger C3H1-type containing)
- PFKFB2 (6-phosphofructo-2-kinase/fructose-2,6-biphosphatase 2)
- SETD2 (SET domain containing 2, histone lysine methyltransferase)
- ATP1A1 (ATPase Na+/K+ transporting subunit alpha 1)
- BEGAIN (brain enriched guanylate kinase associated)
- MYO1F (myosin IF)
- MYO1E (myosin IE)
- RASSF1 (Ras association domain family member 1)
- UBE2O (ubiquitin conjugating enzyme E2 O)
- KIF1C (kinesin family member 1C)
- BRAF (B-Raf proto-oncogene, serine/threonine kinase)
- PPP1R12C (protein phosphatase 1 regulatory subunit 12C)
- GRIN1 (glutamate ionotropic receptor NMDA type subunit 1)
- ATOSB (atos homolog B)
- RSBN1 (round spermatid basic protein 1)
- ARHGAP21 (Rho GTPase activating protein 21)
- PKD2 (polycystin 2, transient receptor potential cation channel)
- MEPCE (methylphosphate capping enzyme)
- CLK3 (CDC like kinase 3)
- USP34 (ubiquitin specific peptidase 34)
- PYGB (glycogen phosphorylase B)
- PPP1R12A (protein phosphatase 1 regulatory subunit 12A)
- TUSC2 (tumor suppressor 2, mitochondrial calcium regulator)
